Organism: Mus musculus
Source: TransmiR v3, ChIP-seq

Level 1: binding at a predicted promoter (13):
mmu-mir-101c mmu-mir-12191 mmu-mir-12197 mmu-mir-30c-1 mmu-mir-30e mmu-mir-5104b mmu-mir-5106 mmu-mir-5119 mmu-mir-5627 mmu-mir-6899 mmu-mir-6929 mmu-mir-695 mmu-mir-8107

Level 2: binding at a promoter supported by high-throughput data (49):
- mmu-mir-1893
- mmu-mir-7578
- mmu-mir-7647
- mmu-mir-5122
- mmu-mir-5133
- mmu-mir-744
- mmu-mir-6984
- mmu-mir-151
- mmu-mir-6959
- mmu-mir-1898
- mmu-mir-5621
- mmu-mir-1843b
- mmu-mir-6948
- mmu-mir-6902
- mmu-mir-7090
- mmu-mir-7021
- mmu-mir-7657
- mmu-mir-7089
- mmu-mir-6967-1
- mmu-mir-7017
- mmu-mir-6345
- mmu-mir-101b
- mmu-mir-5619
- mmu-mir-6965
- mmu-mir-16-2
- mmu-mir-7002
- mmu-mir-7652
- mmu-mir-7027
- mmu-mir-1957a
- mmu-mir-5624
- mmu-mir-7069
- mmu-mir-5618
- mmu-mir-7082
- mmu-mir-3087
- mmu-mir-6913
- mmu-mir-7670
- mmu-mir-7024
- mmu-mir-3094
- mmu-mir-103-2
- mmu-mir-3092
- mmu-mir-6964
- mmu-mir-15b
- mmu-mir-3077
- mmu-mir-7065
- mmu-mir-423
- mmu-mir-5134
- mmu-mir-3084-2
- mmu-mir-1291
- mmu-mir-207

Transcription factor: Ints5 (integrator complex subunit 5)
